Organism: Homo sapiens
Source: Enrichr library GO Biological Process 2026
Set type: genes annotated to a Gene Ontology biological process
Resource: http://www.geneontology.org/

Genes (69):
- AKT1 (AKT serine/threonine kinase 1)
- BCL2 (BCL2 apoptosis regulator)
- BCL2L1 (BCL2 like 1)
- BMF (Bcl2 modifying factor)
- CPTP (ceramide-1-phosphate transfer protein)
- CTSA (cathepsin A)
- DAP (death associated protein)
- DAPL1 (death associated protein like 1)
- EIF4E (eukaryotic translation initiation factor 4E)
- EIF4G1 (eukaryotic translation initiation factor 4 gamma 1)
- EIF4G2 (eukaryotic translation initiation factor 4 gamma 2)
- EIF4G3 (eukaryotic translation initiation factor 4 gamma 3)
- EP300 (EP300 lysine acetyltransferase)
- ERFE (erythroferrone)
- FOXK1 (forkhead box K1)
- FOXK2 (forkhead box K2)
- GOLGA2 (golgin A2)
- HGF (hepatocyte growth factor)
- IL10 (interleukin 10)
- IL10RA (interleukin 10 receptor subunit alpha)
- KDM4A (lysine demethylase 4A)
- KIF25 (kinesin family member 25)
- KLHL22 (kelch like family member 22)
- LEP (leptin)
- LEPR (leptin receptor)
- LRRK2 (leucine rich repeat kinase 2)
- LZTS1 (leucine zipper tumor suppressor 1)
- MAGEA3 (MAGE family member A3)
- MAGEA6 (MAGE family member A6)
- MCL1 (MCL1 apoptosis regulator, BCL2 family member)
- MET (MET proto-oncogene, receptor tyrosine kinase)
- MLST8 (MTOR associated protein MLST8)
- MTMR8 (myotubularin related protein 8)
- MTMR9 (myotubularin related protein 9)
- MTOR (mechanistic target of rapamycin kinase)
- NRBP2 (nuclear receptor binding protein 2)
- NUPR1 (nuclear protein 1, transcriptional regulator)
- PIK3CA (phosphatidylinositol-4,5-bisphosphate 3-kinase catalytic subunit alpha)
- PINK1 (PTEN induced kinase 1)
- PTPN22 (protein tyrosine phosphatase non-receptor type 22)
- QSOX1 (quiescin sulfhydryl oxidase 1)
- RASIP1 (Ras interacting protein 1)
- RPTOR (regulatory associated protein of MTOR complex 1)
- RRAGA (Ras related GTP binding A)
- RRAGB (Ras related GTP binding B)
- RRAGC (Ras related GTP binding C)
- RRAGD (Ras related GTP binding D)
- RUBCN (rubicon autophagy regulator)
- SIRT2 (sirtuin 2)
- SMCR8 (SMCR8-C9orf72 complex subunit)
- SNCA (synuclein alpha)
- SNRNP70 (small nuclear ribonucleoprotein U1 subunit 70)
- STAT3 (signal transducer and activator of transcription 3)
- STK38L (serine/threonine kinase 38 like)
- TAB2 (TGF-beta activated kinase 1 (MAP3K7) binding protein 2)
- TAB3 (TGF-beta activated kinase 1 (MAP3K7) binding protein 3)
- TBC1D14 (TBC1 domain family member 14)
- TLK2 (tousled like kinase 2)
- TPT1 (tumor protein, translationally-controlled 1)
- TREM2 (triggering receptor expressed on myeloid cells 2)
- TRIM25 (tripartite motif containing 25)
- TRIM27 (tripartite motif containing 27)
- TSC1 (TSC complex subunit 1)
- USP36 (ubiquitin specific peptidase 36)
- VHL (von Hippel-Lindau tumor suppressor)
- WASHC1 (WASH complex subunit 1)
- WDR6 (WD repeat domain 6)
- WNK1 (WNK lysine deficient protein kinase 1)
- ZKSCAN3 (zinc finger with KRAB and SCAN domains 3)

Gene set: Negative Regulation of Autophagy (GO:0010507)
